# URADR(WBbt:0004936)

Organism: Caenorhabditis elegans
Source: WormEnrichr library Anatomic Associations WormBase 2018
Set type: genes associated with an anatomical structure

Genes (17):
egl-43 ace-4 glr-5 ace-3 cho-1 unc-9 lim-7 dop-6 sox-2 nlg-1 flp-21 unc-7 frpr-18 unc-17 unc-103 daf-9 flp-22
